Phenotype: Premature anterior fontanel closure
Species: Homo sapiens
Database: Human Phenotype Ontology gene annotations
Description: Early closure (ossification) of the anterior fontanelle, which generally undergoes closure around the 18th month of life.
Identifier: HP:0008491
Parent terms: is a Abnormal anterior fontanelle morphology

Genes with this phenotype in their diseases (2):
- GNPTAB (N-acetylglucosamine-1-phosphate transferase subunits alpha and beta): mucolipidosis type II (OMIM:252500, 1/7)
- DPYSL5 (dihydropyrimidinase like 5): Ritscher-Schinzel syndrome 4 (OMIM:619435, 1/8)
